Compound: WAY-277934
Species: Homo sapiens
Database: Probes & Drugs

Targets (6):
- IMPA1 (inositol monophosphatase 1): biochemical pActivity 4.45
- DNAB: biochemical pActivity 4.69
- RORC (RAR related orphan receptor C): biochemical pActivity 4.72
- ALDH1A1 (aldehyde dehydrogenase 1 family member A1): biochemical pActivity 4.42
- LMNA (lamin A/C): biochemical pActivity 4.7
- RAD51 (RAD51 recombinase): biochemical pActivity 4.73
